Organism: Homo sapiens
Source: Enrichr library Rummagene signatures
Set type: gene sets mined from supplementary tables of open-access papers
Resource: https://rummagene.com/

Labelled down (17):
HSP90AB1 PPP1CB HSP90B2P HSP90AB3P FABP3 RPL14 PPP2CA RPSA2 ITGB1 LDHB NR3C1 RPSA MYL11 HSP90B1 YWHAZ CA3 CYP51A1

Gene list: PMC3102668-pone.0019774.s021.xls-LT4 Vs LT3-down Regulation-Pig Gene Symbol
Study: PMC3102668
